Set: regulation of natural killer cell proliferation
Species: Homo sapiens
Database: Harmonizome dataset GO Biological Process Annotations 2015
Description: Any process that modulates the frequency, rate or extent of natural killer cell proliferation. (Gene Ontology, GO_0032817)
Link: http://amigo.geneontology.org/amigo/term/GO:0032817
Set type: biological process

Genes (7):
IL12B, IL15, IL18, IL23A, IL23R, PTPN22, STAT5B
